Organism: Homo sapiens
Source: ChEA3 tissue library, liver
Content: genes co-expressed with the factor in samples of this tissue

Co-expressed genes (300):
ZNF195, FAM199X, NKRF, CEP95, FNBP4, ZNF224, MSL1, SF3B1, DMTF1, PAXBP1, ZNF211, ZC3H7A, JADE3, MED14, SUPT7L, HNRNPDL, ZNF671, RBM39, TIA1, OFD1, CREBZF, HP1BP3, ZNF418, RBM22, ZNF17,
PPP4R3A, CCDC14, FAM111A, SRSF11, VN1R51P, ZCCHC8, SOS1, ANAPC4, RBM6, GNRH1, MYSM1, AGK, CTD-2331H12.5, HNRNPH3, ZNF548, PAPOLA, TAS2R5, PRPF39, WDR48, ZNF160, PNN, ZNF266, U2SURP, ZNF419, OGA,
PUM2, GPBP1, CTC-360J11.4, RPL39P34, RGPD6, ZNF248, DNA2, RP11-488L18.4, TUT4, THOC1, UBQLNL, CTAGE8, CCNT2, ZNF84, LSM14A, LUC7L3, ZNF558, YTHDC1, ZNF177, WAC, KRIT1, SPACA5, RADX, MIS12, TXLNG,
HNRNPD, ZNF326, ELOCP19, ZNF416, RP11-392E22.3, ST13P13, CPAP, PKN2, AC011290.5, FKBP6, OLFM5P, ZRANB2, HNRNPA2B1, PCF11, NRDC, SMC3, SLC25A36, NKTR, ZNF711, SRSF5, SIRT1, ZNF41, DGKZP1, PNISR, ZNF630,
CLK1, MTF2, RBM26, CTB-47B8.1, DCAF5, ZNF530, ZNF776, OCRL, DDX42, IQCB1, ZNF197, HSPBAP1, USP47, ZNF10, CPT1B, RP11-468O2.1, DBIP2, GOLGA6L4, PPEF1, C20orf202, PDE7A, GAPDHP52, CDAN1, KIAA0753, GOLGA8B,
TPT1P6, ZNF600, ZBTB40, NAP1L4P1, ZNF256, CEP120, NPHP3, SUGP2, STX16, RBM44, DDX20, LUC7L, ASXL1, BRD1, SENP6, TCERG1, ZMYM3, MALT1, RAC1P3, FCF1P2, TAB3, PPWD1, C19orf18, TRIM60P18, PRDM10,
KMT5B, PRPF38B, IFRD1, BRAF, RP11-51L5.2, RFXAP, RBBP6, BCAS2P1, RPL5P21, DMRTC1, RSRP1, ZNF251, TRIM52, PJVK, GTF2IP5, LRRC39, TRBJ2-6, KRTAP5-1, KDM6A, GPBP1L1, NR2C2, UBE2V1P11, DCLRE1CP1, ZSCAN26, NOL8,
RP11-63K6.4, ZC3H11A, POLG2, PGBD1, MARCHF7, RPL3P13, TPT1P7, RP11-700P18.2, AHSA2P, ZDHHC17, PHF8, RP11-419N10.5, RPSAP61, AC009474.2, PABIR2, CEACAM19, SYNJ1, EIF4BP4, RBM5, LDHAL6DP, SPIN3, ZSCAN9, DNAI7, SNRNP48, QSER1,
PDCL3P4, HERC2P9, TENT2, NASP, GOLGA6L9, RPL7P57, RP11-458F8.1, OR4F8P, STK38, AC006195.2, CEP295, CNN2P9, ZNF146, KCND1, PTBP2, KDM3A, CCDC160, USP48, SAFB, RP4-706A16.3, TOP2B, AC006026.1, HNRNPA1P63, SLC9A6, AC093838.4,
FBXO11, BTAF1, CUL1, TTC14, RP11-416A17.1, TRBV4-1, RP11-146F11.2, POLI, BRD7, BTNL2, GGTLC1, TBC1D3K, ZNF75D, CNOT4, TMSB4XP1, ZNF700, ICE1, AC079325.5, NCBP3, MARCHF6, VPS13A, LRRC70, EIF4HP2, FOXJ3, MTND3P21,
ZNF432, CENATAC, SP3, AC079741.2, MSTN, OR52B3P, RP11-75A9.3, MSANTD2, SCML2, TOPBP1, FUNDC2P4, ZNF767P, AP000349.1, AP000349.2, PTBP3, ZSCAN12, UBP1, RBAK, SETDB2, DMRTC1B, PRSS46P, SATB1, LL0XNC01-240C2.1, TSC1, GIT2,
NAA25, ZNF614, UBN2, GTF2IP4, TTC17, AC108448.2, ZDHHC6, GARIN1A, ZKSCAN8, NUP160, CASC3, ERMP1, MYOZ3, CLEC18B, ZNF334, USP25, GOLGA8A, CNTRL, UBXN4, MIER3, PKP4, DNASE2B, RP11-746M1.8, ZCCHC3, ARGLU1

Transcription factor: ZNF182 (zinc finger protein 182)
